GO term: positive regulation of 1-phosphatidyl-1D-myo-inositol 4,5-bisphosphate biosynthetic process
Species: Canis lupus familiaris
Database: Gene Ontology annotations
Description: Any process that activates or increases the frequency, rate or extent of 1-phosphatidyl-1D-myo-inositol 4,5-bisphosphate biosynthetic process.
Identifier: GO:1902648
Synonyms: positive regulation of 1-phosphatidyl-1D-myo-inositol 4,5-bisphosphate anabolism; positive regulation of 1-phosphatidyl-1D-myo-inositol 4,5-bisphosphate biosynthesis; positive regulation of 1-phosphatidyl-1D-myo-inositol 4,5-bisphosphate formation; positive regulation of 1-phosphatidyl-1D-myo-inositol 4,5-bisphosphate synthesis; up regulation of 1-phosphatidyl-1D-myo-inositol 4,5-bisphosphate anabolism; up regulation of 1-phosphatidyl-1D-myo-inositol 4,5-bisphosphate biosynthesis
Parent terms: is a positive regulation of phospholipid biosynthetic process; is a regulation of 1-phosphatidyl-1D-myo-inositol 4,5-bisphosphate biosynthetic process
Regulates: positively regulates 1-phosphatidyl-1D-myo-inositol 4,5-bisphosphate biosynthetic process
Aspect: biological process
Evidence codes: IEA electronic annotation

Genes annotated directly (1):
- PLCH2 (phospholipase C eta 2): involved in, IEA
